Organism: Mus musculus
Source: MSigDB 2026.2.Mm, Mammalian Phenotype Ontology

Members (7):
- B3glct (beta-3-glucosyltransferase)
- Frem1 (Fras1 related extracellular matrix protein 1)
- Lztr1 (leucine-zipper-like transcriptional regulator, 1)
- Nell1 (NEL-like 1)
- Psip1 (PC4 and SFRS1 interacting protein 1)
- Rai1 (retinoic acid induced 1)
- Ror2 (receptor tyrosine kinase-like orphan receptor 2)

Set: MP_ENLARGED_NASAL_BONE
increased size of either of two rectangular bone plates forming the bridge of the nose
Exact source: MP:0004474
